Organism: Macaca mulatta
Source: Gene Ontology annotations
Aspect: molecular function
Evidence codes: IBA biological aspect of ancestor; IEA electronic annotation

Genes annotated directly (6):
- CANT1 (calcium activated nucleotidase 1): enables, IEA; IBA
- ENTPD4 (ectonucleoside triphosphate diphosphohydrolase 4): enables, IBA; IEA
- ENTPD5 (ectonucleoside triphosphate diphosphohydrolase 5): enables, IEA; IBA
- ENTPD6 (ectonucleoside triphosphate diphosphohydrolase 6): enables, IEA
- FAM161B (FAM161 centrosomal protein B): enables, IEA
- PYGB (glycogen phosphorylase B): enables, IEA

Genes annotated directly: enables, IBA (5):
- ENTPD1 (ectonucleoside triphosphate diphosphohydrolase 1)
- ENTPD2 (ectonucleoside triphosphate diphosphohydrolase 2)
- ENTPD3 (ectonucleoside triphosphate diphosphohydrolase 3)
- ENTPD7 (ectonucleoside triphosphate diphosphohydrolase 7)
- ENTPD8 (ectonucleoside triphosphate diphosphohydrolase 8)

GO term: UDP phosphatase activity
Catalysis of the reaction: UDP + H2O = UMP + phosphate.
Identifier: GO:0045134
Synonyms: UDP phosphohydrolase activity; uridine-diphosphatase activity
Parent terms: is a nucleoside diphosphate phosphatase activity
